# ZNF583 (zinc finger protein 583)

Organism: Homo sapiens
Source: DoRothEA, low-confidence levels D and E
Confidence scale: A (highest, curated) to E (lowest, predicted from motifs or co-expression)

Confidence E, positive mode of regulation (87):
TXNDC15, RABEP1, PPP2R3C, WDR35, ZNF510, ZFP28, ZC3H10, TAF3, AP4S1, CGRRF1, INTS12, TYW3, BOD1, FAM20B, IFTAP, NGLY1, IFT38, ZNF229, PCNP, DNAL1, ZNHIT6, ZNF75A, NUP35, TERF2, LRRC49,
SEC22C, ZNF527, THAP12, YAE1, ZNF146, GOSR1, GTF2H1, PRDM4, PLEKHA3, ANKRD40, LYRM2, ESF1, MYEF2, ZNF569, ZMYND11, ZNF25, ARL14EP, ZNF568, SNAPC5, ZNF660, ZNF502, PPP4R3B, ICE1, TRIM44, CSRNP2,
UTP25, TERF1, ZNF268, EIF5A2, VPS13C, MSANTD4, ZNF239, MTMR9, CCPG1, CIBAR1, ZNF582, CCDC82, CWC22, UBE2Q2, EID1, METTL16, ZFP37, DDX50, GEMIN5, ZNF181, ZNF354C, CFAP36, ZNF71, TOR1AIP1, ZNF614,
CEP120, AP1S2, ASNSD1, ZNF570, BMI1, UTP23, ZNF470, CUL1, SMARCE1, ZNF37A, SPART, ZC3H12C
